# Squamous epithelial cell, Uterine cervix

Organism: Mus musculus
Source: CellMarker 2.0
Tissue: Uterine cervix
Condition: normal

Marker genes (2):
- Ctsa (cathepsin A): experiment (PMID 33462395)
- Krt5 (keratin 5): experiment (PMID 33462395)

Papers: Opposing Wnt signals regulate cervical squamocolumnar homeostasis and emergence of metaplasia. Nature cell biology 2021 (PMID 33462395)
